Organism: Homo sapiens
Source: Harmonizome dataset Roadmap Epigenomics Cell and Tissue Gene Expression Profiles
Set type: cell type or tissue
Association: gene-cell type or tissue associations by differential expression of gene across cell types and tissues
Measurement: gene expression by RNA-seq

High expression (651):
WDR74, H2AC15, H3C6, H4C11, H3C13, H3C15, H3C14, H4C12, H2BC6, H4C4, H4C16, H2BC26, H2AC20, H1-4, H3C10, H2AC21, H4C8, H2BC18, H4C9, H2AC7, H3C12, XRCC6, H3C4, DNAAF2, H2BC7,
DCPH1, CCZ1B, H2BC8, H2BC9, H2BC5, H2AC11, H2AC17, MSH2, H4C2, H4C3, H2AC8, H2BC15, UBE2D2, H4C14, ORC2, H4C15, MOB4, CPSF3, HSPA4, PAX8, CEBPZ, GTF3C4, RRP36, ALYREF, POU5F1,
EIF3B, H2BC11, SEPHS1, H2BC4, GCSH, EIF4A1, UTP18, H3-7, HNRNPL, POLR2D, GSPT2, NUP54, AZIN1, NLRP2, PRMT6, UBE2K, C1QBP, VPS33A, CCDC138, CTBP2, TSR1, ZNF544, DSCC1, NAA15, CSE1L,
ZNF480, ABHD17B, BMS1, DTWD2, H4C5, HNRNPAB, SERF1B, TSN, RRP1B, PALS2, HDAC2, ZNF281, RPP30, TMEM107, SUPT16H, H2AC18, H2AC19, PARP1, DESI2, H1-2, TP53, NPM3, BAG4, XRCC5, AKIRIN1,
POLR3G, RANBP1, HNRNPM, ZNF48, ZNF788P, NUCLEOLIN, PWWP2A, SET, POU5F1B, NR6A1, TRMT5, USP1, SMARCAD1, YTHDF2, UNG, GLMN, NAE1, HSPD1, GEMIN5, HAUS1, RCC2, TCEA1, SUV39H2, RFC4, TOMM22,
HTR7, AEN, SERF1A, JARID2, TRMT10C, NUFIP1, SNRPD1, DNMT3B, DCAF13, NUDT15, JPT2, GTF3C6, SYNCRIP, MSH6, YBX1, ZNF398, MTHFD1, ZNF878, USP44, CENPU, GTF2H2, ZNF813, IPO8, RMI1, PLAA,
RMI2, PHC1, RBM12, EIF5A, TXNL4A, QSER1, TAF1B, GMPS, LMNB1, PAK1, CDC123, THRAP3, YWHAQ, TEX10, PTCH2, EIF4A3, BEND3, LARS1, NUP133, HESX1, TERF1, SKIL, ZW10, SNRPD3, ZNF620,
SERBP1, THAP9, RNF168, ZBTB3, NASP, BRD7, MTA3, DHX33, CCNJ, G3BP1, GTF2A1, GMNN, PFAS, ADSL, SNURF, SEC23IP, GTF3C2, OSBPL11, TIPIN, SENP3, GFPT2, ALG1L1P, L2HGDH, PPP2R1B, KPNB1,
ZNF649, PPAT, ZNF232, BLM, RBBP4, VASH2, SMARCC1, PHF5A, KIF26A, FOXH1, ZNF200, ZBTB9, SUMO2, SMARCA5, CHEK2, EXOC2, GID8, USP14, RNF2, SNRPN, GJA1, THYN1, PIGW, KAT14, PMS1,
ZNF724, LRPPRC, TRIM28, PAIP1, SLIRP, TMEM167A, DDX52, HNRNPF, PGAM5, CHAF1A, KYAT3, NFE2L3, RUVBL1, PPP1CC, NLN, ORC4, COPG2, USP10, PALB2, TRIM24, RRAS2, DNA2, CARNMT1, ZSCAN2, JADE1,
ACVR2B, NQO2, MIX23, PTGES3, BMPR1A, PAXIP1, PPM1G, LIG3, CNOT9, MRS2, KLHL7, RFC2, AMER1, U2AF2, MTREX, IL17RD, ENOPH1, PARG, PPIL1, ZNF202, SNRPC, GLI1, ORC3, LRRC40, PPP3R1,
SLC25A13, SMN1, CBX1, ZNF92, DNAJC8, ARID3B, TMA7, NPM1, BOD1, UBE2N, TDG, NUDT21, ZBTB12, YBEY, POLA1, TNFRSF8, RNGTT, GART, ZNF616, ZFP82, XPO1, ZNF483, ZNF90, FBXO30, EIF4E2,
SRBD1, ZNF680, AGPAT5, LYAR, GTF2E1, ICMT, ADO, ERCC6L, SF3A3, PPP1R14B, SMIM20, NSD1, BCCIP, ZIK1, EIF4E, ATIC, HMGB3, VSIG10, NAA50, SNRPF, HNRNPU, SALL2, CDC14B, CDC25A, NIP7,
IPO5, CENPH, HSPE1, LIG1, TIMELESS, ZNF678, HNRNPK, TDRP, FLVCR1, ZNF770, MTPAP, KDM4A, ZNF613, FBXL19, HPS3, PRMT1, FUS, H2AC25, RIF1, AASS, ANP32E, SINHCAF, PAFAH1B2, ZNF93, MAD2L2,
MRM2, NUS1, SMC3, MASTL, SRFBP1, NIFK, IWS1, QTRT2, MED22, BLMH, NOPCHAP1, ZNF675, TDRKH, SCO1, H2BC12, COA7, ZCCHC3, ZNF607, PIAS2, STIP1, ABCF1, THUMPD3, UTP20, DBF4, LEO1,
ANP32A, ZNF195, CBS, SIRAL1, E2F3, UBA2, CACYBP, ZNF614, TCOF1, DNMT3A, TIMM8A, IDH1, ZNF561, SART3, N4BP3, NUP50, HMGA1, NUP160, ZNF589, KHDRBS1, ANOS1, CACHD1, YWHAH, SOX13, URB2,
BCL2L12, NUP62, EPHX3, MCHR1, TFAM, ZNF525, VRK1, PTBP1, METTL21A, NOP56, MIS18A, PIP4P2, UNC119B, MCM6, TMA16, PPP2R5E, PRPF19, TEDC2, YWHAE, ZWILCH, CCT6A, GDI2, UBTD2, SDAD1, CIP2A,
NUCKS1, PARPBP, FGFBP3, MIF, TSLIG3B, CDYL, PODXL, PSIP1, SMN2, MACROH2A2, ZNF114, HSP90AB1, E2F5, FZD7, CSRP2, P2RY1, CPAP, TRIM37, ANKS6, MARCHF7, EXOC5, OPA1, SLC39A1, PGD, PLEKHA8,
FRAT2, TRUB1, C4orf46, LONRF1, RPA1, RCN2, ELOVL6, ZNF670, MYCL, ADCY2, MCMBP, ZNF644, PUS7, TRAF4, RRM2B, COL2A1, CCNG1, ROR1, PSPC1, EIF1AX, GMFB, SSC4D, NOL11, PRIM1, HSD17B4,
ZNF134, COMMD10, GAPDH, KIF20B, ZNF696, ZNF486, HNRNPA0, ATMIN, KBTBD8, MAGOHB, B3GNT7, UBE2S, RCC1L, TMPO, MCM3, ZNF286A, ECPAS, KNOP1, MARS2, MDN1, RPAP3, EIF3CL, PGAM1, SLC39A10, ZNF738,
HMGB1, TAF15, EXOSC3, YBX2, CHEK1, GTF2H2C, XRN2, ZKSCAN7, WDR43, TNPO3, BRCA2, CAND1, PANK1, SKIDA1, CTDP1, MTAP, ARMCX2, TET1, LRR1, ERBB2, DNAJC7, RET, FANCD2, USP28, H2BC21,
NUDCD1, RASL11B, NUDT1, NTHL1, CPSF4, TRIM6, FAM111B, IPO11, IQCB1, ZNF551, HAS3, CTR9, SIRT1, DYNC1LI1, THAP1, ZNF682, CDCA7L, FBXO5, HAUS6, INPP5F, DEK, FUBP3, RRP15, PCGF6, ZNF35,
COMMD2, EEF1E1, CCNE1, TTI1, CBX2, SASS6, MATR3, PPP1R3B, C17orf75, TWNK, CNFN, ZNF121, MCM4, PHF13, CASP3, ZNF320, LAPTM4B, CUL3, GEMIN7, USP9X, PLCH1, H2AZ1, UBE2I, HNRNPD, LSM6,
BCAT1, PNO1, NCBP1, PLCXD1, ZNF681, PIAS4, LSM3, LEFTY1, PFDN4, BUD13, KIF11, FGF17, ADD2, MLH1, KAT7, PAK1IP1, SPOUT1, GREB1L, WDHD1, ZNF416, PPP4R2, SLC25A33, PTPRG, MBTD1, MTMR2,
GEMIN4, OTUD6B, FANCF, CFAP298, FADD, ZFHX2, AIRIM, RFC1, CSTF2T, TMX1, ENAH, EIF4EBP2, ANAPC7, TCF7L1, DDX25, ELAVL1, GJC1, KDM1A, NUP107, MGME1, MFHAS1, LSM12, GNL2, STRBP, KIAA1586,
DAZAP1, USP39, RBMX, USP6NL, ICE1, MCM5, ZBTB24, TCP1, EPHA1, SYN3, HSBP1, STRAP, MYH10, ARC, PAICS, HEATR1, G3BP2, TAF5, LCMT1, CENPV, RND2, BCOR, PAPOLA, ORC1, TEAD2,
PHF6

Low expression (667):
DRC5 FITM1 YPEL4 C2CD2L FBXW10 C19orf38 NAPSA VMAC BTN2A1 NBR2 ADIRF SLC22A13 WHAMM FBXO6 BCO2 ADCK2 TAS2R20 TMED6 TBC1D3P2 HCAR1 SQOR SLC26A4 TDRD7 LTBP3 MYLK4
IDUA CASP4 PEX6 PLGLB1 LINC01588 CATSPERE AGPAT3 ARIH2OS SNHG28 APRG1 RAB40B UBAP1L PIGZ CCDC7 RAB24 DYNLT4 CELF6 GPR108 SELPLG NIPAL3 SDCCAG8 JUNB TMEM50B TMUB2 MCMDC2
ZDHHC24 C2orf66 DGAT1 FBXO34 ZNF575 MCCC1 SIAH2 BSDC1 XK ABHD15 DCST1 ATG4A RETSAT FOSL2 MAN2B2 NPFF SPAG8 FAM90A1 ANKRD20A2P CCDC57 CSRP1 TOM1L2 CAMTA2 DUSP18 IGIP
SLFNL1 PXK DRICH1 TLCD2 MOB3A NUMB FAM209A MIDEAS TXNDC11 ZNF276 CYP21A2 GLIPR1L2 CLEC4A CALCOCO1 FSCN2 CAPS SLC2A9 BTBD19 SIRT2 CEP104 GPR155 WDR45 HGSNAT TMEM236 FCRLB
VSIR ABHD14B AGAP10P FBXL20 SIDT2 SFXN3 TPRA1 VMO1 RNF103 ZHX1 AKR7A3 MXD3 PLIN1 RETREG3 FARP2 TTLL13 PLEKHM1 ELMOD3 SLC25A34 ZP3 CD274 GBP1 LYG1 RBL2 CBX4
ATF6B PLB1 TCEAL1 TCAF2 PPP3CC DPP7 ENDOV MSS51 PLGLB2 RAB5B CSF1R SIL1 MVP IRF9 CRELD1 TERF2IP FAM174A SUPT7L DHRS1 TNFSF13B PTPN18 SUSD6 CLK3 USP4 ANKRD37
STAG3L4 OTUD5 HPCAL1 HR DNAH1 MPL CAT C6orf89 SLC25A28 STX11 MAN2A2 TSPAN31 DCAF5 PPP1R15A CBLN3 CRYL1 NFIX KMT5A ACADVL TICAM1 TBC1D20 EID3 CCDC9B AMFR HCFC2
CSAD CPEB2 IL10RB MYO7B TCP11L2 GOLGA1 TEX264 SYNC BEST1 LPGAT1 INPP1 MORC4 CLIC3 HEXA DENND3 LEPROT AVIL NOXRED1 PLP2 ACBD4 AGAP9 BTN3A3 DENND2D ZNF528 HECA
DYRK4 ANKRD13D TMOD4 PPP2R5B STAT2 MXD1 CARINH IFNAR1 EHBP1L1 IDS GALK2 MBNL2 ZNF343 SYNE3 PDK4 HSF4 FITM2 FKBP15 TBC1D3B TBC1D3C NDRG1 CD302 TRIM7 C8G PEBP4
MTMR3 COQ6 JOSD1 WHR1 GNPTG RRP8 CD68 TMEM175 TBC1D3H CAPN3 COG7 SLC46A3 PEX11B SNX14 RSAD2 LYST ANKRD20A4P DCAF6 DAZAP2 PI4KB TBC1D3F BTN3A2 SUN2 TIRAP FAM27C
UBA7 TTLL3 TMEM234 CHMP3 ST3GAL1 CILP SLC41A3 LY6G5C LTK LNPEP FHIP2B DDIT3 SCAMP2 CCNP CALHM2 PIK3IP1 TRIM52 TOX4 ARID5B LETMD1 BTN3A1 RAB22A GBP3 NBL1 ANKRD54
ANKMY1 ZFP3 FHIT GORASP1 OS9 TPP1 RNF207 TAPT1 GSTK1 UBALD2 RPA4 COMMD3 ZBTB4 BIVM DRC3 CES4A MBD1 CNOT6L WASHC3 TMEM117 NINJ2 TAOK3 TK2 OXSM TM2D1
TFEB MST1 HLA-E FAM156B RSPH3 GABPB2 AIP RXRB CD47 CTSB HAVCR2 FBXO4 LIN7B TBC1D9B MPPE1 CDKN2C TM2D3 CATSPER2 ZNF862 AHNAK PDE8A KLF9 UCN TTLL11 CUL9
PURA ARSD ROM1 RAPSN PMM1 CLDN15 KLHDC1 STING1 SPRYD3 MTURN TMEM62 TGFB3 ACAD10 NBPF10 LONP2 MARF1 FAM156A BHLHE40 ANXA2R CYP2E1 MFSD1 WFDC3 TAPBP FAM3A H6PD
C4A CFLAR MAN1B1 PRKCE ZCWPW1 LGALS3 CYB5R1 LTB ZNF436 TET2 BCL2L15 ATXN1 POLK AKT1 MEF2B CTSS PIGH AGFG2 GNRH1 TACC1 CLEC2B LENG9 PPARA RTF2 MFSD6
ARFGAP3 SLC30A4 KLF6 PHYKPL ABCA5 FBXO8 TRADD MUC20 THSD1 ANKH CLN5 TAPBPL JAK1 SAMD9L LRRC23 IFI44 TLE5 CDKL1 HIPK3 ANKAR SLC22A5 SYNJ1 OPTN ABTB1 ERAP2
ASB16 CMAHP BCL6 GTF2IRD2 STIM1 HMGCL GSTM5 RNH1 LGALS9 RAB7A CRTC3 TMEM106A ADGRE2 SLC11A1 KAT2B TMEM187 ANKRD34A ZHX3 TBXAS1 ENDOD1 HEMK1 ZSWIM8 FYRD1 WASH6P TYK2
LPXN S100A2 C4B RNASE4 TLR9 AGBL2 CTDSP1 PTGR3 MARCHF9 CWC25 GDF9 TLR1 ASB8 HFE B2M INSIG2 C15orf61 DNHD1 TMEM179B IL6ST FOXO3 LRP2BP GADD45A YIPF4 TMEM80
SERINC3 ATOSA GARIN1A ADCK5 ZNF800 SGPP1 CRTC2 SIAE MAX CREBRF HSD17B13 SARAF NFE2L2 SIRT3 ADAM32 IFITM10 ECM2 DDIT4 DHRS7 LAT2 SYS1 AGAP5 GPR179 ULBP2 LIN37
SZT2 KIFAP3 HIVEP3 RASSF1 ENTPD5 MOK TMEM9B MED8 ELF4 PXMP4 ABHD14A HERC3 ZZEF1 BMI1 UBE3B PIGG COX19 PDZD7 TYMP OGFR MROH6 DCTN3 MBTPS1 SLC35A1 TAFAZZIN
LRP10 MIR4763 JUN RILPL2 SBDS LGALS8 GTF2IRD2B SLC31A2 MR1 TSLIG3C FAM50B LAMTOR5 FOSB NUDT18 CLK1 ZFAND2B FBXL8 ELOVL1 TEP1 PSMB9 ZNF688 SYT15 CALCOCO2 ZNF705A CSGALNACT2
DXO PARP3 ZER1 ADTRP CCDC142 ANKRD42 HSPA6 JMJD6 NDEL1 SAR1B IRF2 ITGA10 IL9R PHF2 EOLA1 FLT3LG CCDC163 TBC1D25 RCOR3 SERPINB6 TG GOLGA2 RAB40A TBC1D10A NFKB1
ZNF540 SLC10A3 PRNP ABHD2 SH3GLB1 PARP6 COQ4 FBH1 KCTD18 SERHL2 FAM120A TMEM263 KLF2 MED10 CES2 BET1L LAMB3 FBXL17 RELA HERPUD1 SLC22A4 FAM161B CATSPERG MRI1 ERCC1
ACAA1 GDPD3 ZFYVE19 CLTB P4HA3 ARNT HAGH SMARCA2 DMGDH JAK2 USE1 SAYSD1 CCDC146 RNF149 TEX2 SPATA21 TRIM69 PTK2B SYCP2 STX4 SMPD1 SLC60A1 BIRC3 CEP164 FBXL9P
LZTR1 NDST2 SLC8B1 TPCN1 HTRA2 YJU2B MICAL2 C5AR1 FBXO31 BCL3 PLK3 TMEM222 FLYWCH1 ARRDC1 FCSK PCGF5 CFB GHRL CLIP4 SMIM29 CARS2 APBB3 ABCA10 TAS2R4 LY75-CD302
EZH1 RBCK1 CCDC92 TRAF1 DUSP3 SECTM1 WDR47 TSPO STKLD1 ARSA NBEAL1 TXNIP VPS9D1 MROH1 TAF9B OAS2 POLR3GL EGR3 DND1 REV3L SYTL3 STX5 RNFT1 MAST4 NUCB2
CIB1 TMBIM1 LRRC70 TINF2 VPS28 IFT46 ZNF383 MEGF9 TEX261 ACSS1 IAH1 GSAP SPOP MAGIX CYB561D1 RNF19A VPS37B

Gene list: HUES64_Cell_Line
